Organism: Homo sapiens
Source: Enrichr library Rare Diseases GeneRIF Gene Lists
Set type: genes associated with a disease
Resource: https://www.ncbi.nlm.nih.gov/gene/about-generif

Genes (46):
- AKT1 (AKT serine/threonine kinase 1)
- ATF4 (activating transcription factor 4)
- BRAF (B-Raf proto-oncogene, serine/threonine kinase)
- CBL (Cbl proto-oncogene)
- CDKN2A (cyclin dependent kinase inhibitor 2A)
- CDKN2C (cyclin dependent kinase inhibitor 2C)
- CHGA (chromogranin A)
- CTNNB1 (catenin beta 1)
- DOK6 (docking protein 6)
- EDNRB (endothelin receptor type B)
- EPO (erythropoietin)
- EPOR (erythropoietin receptor)
- ESR2 (estrogen receptor 2)
- FLT1 (fms related receptor tyrosine kinase 1)
- GAB1 (GRB2 associated binding protein 1)
- HES1 (hes family bHLH transcription factor 1)
- HRAS (HRas proto-oncogene, GTPase)
- KDR (kinase insert domain receptor)
- KRAS (KRas proto-oncogene, GTPase)
- LIF (LIF interleukin 6 family cytokine)
- MEN1 (menin 1)
- MIR182 (microRNA 182)
- MYCN (MYCN proto-oncogene, bHLH transcription factor)
- NF1 (neurofibromin 1)
- NOTCH1 (notch receptor 1)
- NRAS (NRAS proto-oncogene, GTPase)
- OSMR (oncostatin M receptor)
- PDLIM7 (PDZ and LIM domain 7)
- PIK3R1 (phosphoinositide-3-kinase regulatory subunit 1)
- PTK2 (protein tyrosine kinase 2)
- PTPN11 (protein tyrosine phosphatase non-receptor type 11)
- PTPRJ (protein tyrosine phosphatase receptor type J)
- RET (ret proto-oncogene)
- SDHB (succinate dehydrogenase complex iron sulfur subunit B)
- SDHC (succinate dehydrogenase complex subunit C)
- SDHD (succinate dehydrogenase complex subunit D)
- SH2B1 (SH2B adaptor protein 1)
- SHC3 (SHC adaptor protein 3)
- SIN3A (SIN3 transcription regulator family member A)
- SLC18A1 (solute carrier family 18 member A1)
- SLC18A2 (solute carrier family 18 member A2)
- SLC6A2 (solute carrier family 6 member 2)
- TPO (thyroid peroxidase)
- VEGFA (vascular endothelial growth factor A)
- VHL (von Hippel-Lindau tumor suppressor)
- VTRNA2-1 (vault RNA 2-1)

Gene set: Multiple endocrine neoplasia type 2
